Organism: Caenorhabditis elegans
Source: WormEnrichr library Phenotypes WormBase 2018
Set type: genes associated with a phenotype

Genes (31):
sptf-3, wht-2, lin-37, efl-1, sptl-1, pst-1, cdl-1, pha-4, hut-1, zen-4, cyk-4, egl-18, ascc-1, htz-1, tam-1, mys-1, lin-35, Y48G8AL.15, ceh-51, pop-1, ztf-2, Y65B4BL.6, let-418, ssl-1, ubc-18,
emb-4, hda-1, tbx-2, nid-1, lin-36, lin-53

Gene list: pharynx unattached WBPhenotype:0001748
